Relations of Homo sapiens PNPLA4 in curated interaction databases, through Pathway Commons

PNPLA4 interacts with ATP2B1 (BioGRID) [PMID 33961781]; ATP2B3 (IntAct/BioGRID) [PMID 26186194, 28514442, 33961781]; HSPD1 (BioGRID) [PMID 33961781]; LONP1 (BioGRID) [PMID 33961781]; MCCC1 (BioGRID) [PMID 33961781]; PCCA (BioGRID) [PMID 33961781]; PPCS (BioGRID) [PMID 33961781]; SNX11 (IntAct/BioGRID) [PMID 28514442, 33961781]; TIGAR (IntAct/BioGRID) [PMID 28514442, 33961781]; TMLHE (BioGRID) [PMID 33961781]; UROS (BioGRID) [PMID 33961781]; USP7 (BioGRID) [PMID 36243803].